# MAP2K7

Organism: Homo sapiens
Source: Harmonizome dataset Pathway Commons Protein-Protein Interactions
Set type: interacting protein
Association: protein-protein associations from low-throughput or high-throughput protein-protein interaction data
Measurement: association by data aggregation

mitogen-activated protein kinase kinase 7. The protein encoded by this gene is a dual specificity protein kinase that belongs to the MAP kinase kinase family. This kinase specifically activates MAPK8/JNK1 and MAPK9/JNK2, and this kinase itself is phosphorylated and activated by MAP kinase kinase kinases including MAP3K1/MEKK1, MAP3K2/MEKK2,MAP3K3/MEKK5, and MAP4K2/GCK. This kinase is involved in the signal transduction mediating the cell responses to proinflammatory cytokines, and environmental stresses. Alternative splicing results in multiple transcript variants. [provided by RefSeq, Jul 2014] (NCBI Entrez Gene Database, 5609)

Genes (807):
ABCF1 ABCF3 ACIN1 ACTB ACTL6A ACTR1A ACTR2 ADNP AFG2A AFG2B AHNAK AKAP8 ALK ANAPC1 ANAPC2 ANAPC7 ANLN ANXA11 ANXA7 AP1B1 AP3B1 APBB1IP API5 AQR ARAP1
ARCN1 ARF4 ARF5 ARFGEF2 ARFIP1 ARGLU1 ARHGAP9 ARHGEF1 ARHGEF2 ARID1A ARR3 ATF4 ATM ATR ATRX AURKA AURKB BABAM1 BAZ1A BCAS2 BCL10 BCL7C BCLAF1 BID BIRC2
BIRC3 BLM BRD2 BRD4 BRD7 BRD8 BRIX1 BTAF1 BUB1 BUB1B BUB3 BZW1 BZW2 CAND1 CAPG CAPZA1 CARD10 CASP2 CASP8 CCNB1 CCNT1 CCT2 CCT3 CCT4 CCT5
CCT6A CCT7 CCT8 CDC16 CDC20 CDC23 CDC27 CDC42 CDC5L CDC73 CDK1 CDK12 CDK13 CDK3 CDK9 CDKN2AIP CENPF CFLAR CHD1L CHD3 CHD4 CHD7 CHD8 CHEK1 CHERP
CKAP5 CLASP1 CLINT1 CLP1 CNKSR1 CNOT1 CNOT10 CNOT12 CNOT3 COPA COPB1 COPB2 COPG1 COPG2 COPS3 COPS5 COPS6 CPNE3 CPSF1 CPSF2 CPSF3 CPSF4 CPSF7 CRADD CSE1L
CSK CSTF3 CTNNA1 CTNND1 CTTN CUL1 CWC15 DAXX DCTN1 DCTN2 DDB1 DDX1 DDX17 DDX19A DDX19B DDX21 DDX23 DDX39A DDX39B DDX3X DDX41 DDX42 DDX46 DDX47 DDX5
DDX6 DEPDC7 DGKZ DHX15 DHX8 DHX9 DIAPH1 DIAPH3 DIDO1 DMAP1 DNAJA1 DNAJC13 DNM1L DNM2 DOCK1 DOCK2 DOCK5 DOCK8 DPF2 DRG1 DSP DTYMK DUSP19 DUSP22 DYNC1H1
DYNC1LI1 DYNC1LI2 E2F1 EBNA1BP2 ECT2 EDC4 EEF1A1 EEFSEC EFTUD2 EHD1 EHD4 EHMT1 EIF2B4 EIF2D EIF2S1 EIF2S2 EIF2S3 EIF3B EIF3E EIF3G EIF3H EIF3I EIF3L EIF4A1 EIF4A2
EIF4A3 EIF4B EIF4G2 EIF5B ELAVL1 ELF2 ELP1 ENAH EPB41L3 EPHA1 EPHB3 EPPK1 EPS8L2 ERAL1 ERCC1 ERCC6L ETF1 ETV6 EWSR1 EXOC1 EXOC2 EXOC3 EXOC4 EXOC5 EXOC7
EXOSC10 EXOSC6 FADD FAF1 FANCD2 FANCI FAS FASLG FASN FBXO6 FEN1 FERMT1 FHOD1 FIP1L1 FN3K FUBP1 FUS FYTTD1 G3BP2 GADD45B GAK GAPDH GATAD2A GATAD2B GCN1
GEMIN4 GEMIN6 GMPS GNA14 GNAS GNB3 GOLGB1 GPS2 GSDME GSPT1 GTF2I GTF3C1 GTF3C2 GTF3C3 GTF3C4 GTF3C5 GTPBP1 GTPBP4 GULP1 HAUS7 HBS1L HDAC1 HDAC2 HDLBP HELLS
HIC2 HIP1R HIRA HLTF HNRNPA0 HNRNPA1 HNRNPA2B1 HNRNPA3 HNRNPAB HNRNPC HNRNPD HNRNPF HNRNPH1 HNRNPK HNRNPM HNRNPR HNRNPU HSP90AA1 HSP90AB1 HSP90B1 HSPA12A HSPA5 HSPA6 HSPA8 HSPB1
HSPD1 HTATSF1 HUWE1 IK IKBKG ILF2 ILF3 ILK INSL6 INTS1 INTS12 INTS13 INTS3 INTS6 INTS8 IPO5 IPO7 IPO9 IQGAP1 IRAK1 IRAK2 IRF7 IRS4 ITK ITPK1
ITPR3 JAK2 JAK3 JUN KANSL1 KDM1A KHDRBS1 KIF11 KIF21A KIF27 KIF2C KIF4A KIFBP KMT2D KNL1 KPNA1 KPNA2 KPNB1 KRT18 KRT74 KTI12 LAS1L LDLRAP1 LENG9 LIMS1
LMNA LMNB1 LMO7 LPXN LRRC1 LRRC40 LRRC47 LRRK2 LRWD1 LUC7L2 MACF1 MAD1L1 MAGED2 MAGEE2 MAP2K1 MAP2K2 MAP2K3 MAP2K4 MAP3K1 MAP3K10 MAP3K11 MAP3K12 MAP3K13 MAP3K2 MAP3K3
MAP3K4 MAP3K5 MAP3K6 MAP3K7 MAP7 MAPK1 MAPK10 MAPK14 MAPK8 MAPK8IP1 MAPK8IP2 MAPK8IP3 MAPK9 MARK1 MARK2 MATR3 MAX MBD3 MDN1 MED12 MED12L MED16 MED4 MELK MEP1B
METTL13 MLH1 MLKL MORF4L1 MORF4L2 MPP2 MRE11 MSH2 MSH6 MTA2 MTA3 MTIF2 MTREX MVP MYBBP1A MYC MYH9 MYLK MYO15B NACC1 NAT10 NBN NCAPD2 NCAPG NCAPH
NCOR1 NCOR2 NDC80 NELFB NELFCD NF1 NFIC NFKB2 NIBAN2 NIPBL NOD1 NOD2 NOLC1 NONO NPM1 NR2C2 NR2F2 NR2F6 NRF1 NRG1 NSF NSUN5 NUCLEOLIN NUDC NUDT21
NUF2 NUP107 NUP153 NUP155 NUP37 NUP93 OLA1 ORC2 ORC3 OXSR1 PABPC1 PABPN1 PAK1 PAK4 PARP1 PARP4 PARVA PARVB PAXIP1 PBRM1 PCBP1 PCBP2 PCF11 PCNT PDCD6IP
PDLIM5 PDLIM7 PDX1 PELO PELP1 PFKM PFKP PHGDH PICALM PIK3R2 PIK3R4 PKN2 PKP3 PLCB2 PLCG1 PLEC PLK1 PLRG1 PNN POGZ POLD1 POLE POLR1C POLR2A POLR2E
POLR3D POLR3E PPFIA1 PPM1D PPP1CA PPP2R1A PPP2R1B PPP2R5E PRCC PRKAG1 PRKDC PRP4K PRPF19 PRPF3 PRPF40A PRPF6 PRPF8 PSMC1 PSMC2 PSMC3 PSMC4 PSMC5 PSMC6 PSMD1 PSMD11
PSMD12 PSMD13 PSMD2 PSMD3 PSTPIP2 PTBP1 PTBP2 PTBP3 PTPRK PUF60 PUM1 PUM2 PURA PWP1 RAB35 RAC1 RACGAP1 RAD17 RAD18 RAD21 RAD50 RAE1 RALY RANBP2 RANGAP1
RAVER1 RBBP4 RBBP5 RBBP7 RBM10 RBM14 RBM15 RBM17 RBM39 RBM4 RBM45 RBM7 RBMX RCOR1 RFC2 RFC3 RFC4 RFC5 RFX1 RFX5 RIF1 RING1 RIOK1 RIPK1 RIPK2
RNF130 RNF17 RNF2 RNF32-DT ROCK2 RPL12 RPL13 RPL19 RPL22 RPL23A RPL24 RPL3 RPL30 RPL31 RPL36 RPL4 RPL7A RPL8 RPLP0 RPS13 RPS14 RPS18 RPS19 RPS25 RPS3
RPS6KA4 RPS6KB2 RTCB RUVBL1 RUVBL2 RXRB SART1 SCAF8 SCRIB SCYL2 SEC23A SEC23B SEC24C SEC31B SEH1L SENP3 SEPTIN7 SEPTIN9 SETX SF3A1 SF3A2 SF3A3 SF3B1 SF3B2 SF3B3
SF3B4 SFI1 SFPQ SH3GL3 SH3RF1 SHC1 SHOC2 SHROOM3 SIN3A SMARCA2 SMARCA5 SMARCAD1 SMARCB1 SMARCC1 SMARCC2 SMARCD1 SMARCE1 SMC1A SMC2 SMC3 SMC4 SMC6 SMCHD1 SMN2 SNAPC4
SND1 SNRNP200 SNRNP40 SNRNP70 SNRPA SNRPA1 SNRPB2 SNRPD1 SNRPD3 SNRPE SNUPN SNW1 SNX12 SNX2 SOCS1 SOCS5 SPEN SPTAN1 SPTBN1 SQSTM1 SREK1 SRP19 SRP54 SRP68 SRP72
SRRM1 SRRM2 SRSF1 SRSF11 SRSF2 SRSF3 SRSF4 SRSF5 SRSF6 SRSF7 SSUH2 STAB1 STAG1 STAG2 STAT3 STK24 SUGT1 SUMO1 SUPT16H SUPV3L1 SYMPK SYNCRIP TAB1 TAB2 TAB3
TAF1 TAF12 TAF15 TAF5L TAF9 TANC2 TAOK1 TARDBP TBL1XR1 TCP1 THAP1 THOC1 THOC2 THRAP3 TIAL1 TLN1 TLN2 TMOD3 TMPO TNF TNFAIP2 TNFRSF1A TNPO1 TOX4 TPR
TPX2 TRADD TRAF1 TRAF2 TRAF6 TRAP1 TRIB1 TRIB3 TRIM21 TRIM28 TRIP12 TRIP13 TRMT1L TRRAP TRUB1 TSG101 TTK TUBA1C TUBA3E TUBA4A TUBB TUBB1 TUBB3 TUBB4B TUBG1
TUBGCP2 TUBGCP3 TUBGCP4 TUFM TWF1 U2AF1 U2AF2 U2SURP UBA5 UBASH3A UBC UBE2M UBE2N UBE2Q1 UBE2S UBL4A UBN1 UCHL5 UMPS UNC45A UPF1 UPF2 USO1 USP10 USP24
USP39 USP48 VASP VIM VPS33A VPS33B VPS36 VPS51 VRK1 VRK2 WAPL WDR18 WDR33 WDR5 WDR6 WIZ WRNIP1 XIAP XPO5 XPO6 XRCC6 XRN2 YBX3 YEATS4 YLPM1
YTHDC2 YWHAE YY1 ZBTB7C ZC3HC1 ZNF326 ZNF638

Link: http://www.ncbi.nlm.nih.gov/gene/5609
